# culmination involved in sorocarp development

Organism: Dictyostelium discoideum
Source: Gene Ontology annotations
Aspect: biological process
Evidence codes: HMP high-throughput mutant phenotype; IDA direct assay; IEA electronic annotation; IEP expression pattern; IGI genetic interaction; IMP mutant phenotype; TAS traceable author statement

The process whose specific outcome is the progression of the culminant over time, from its formation to the mature structure. Culmination begins with a morphogenetic change of the finger-like or migratory slug giving rise to an organized structure containing a stalk and a sorus. This process is the final stage of sorocarp development.

Genes annotated directly (86):
- 2C (coiled-coil family protein): involved in, IEP PMID:2161991
- 7E (coiled-coil family protein): involved in, IEP PMID:2161991
- aarA (hypothetical protein): acts upstream of or within, IEP PMID:25887420
- abcB1 (ABC transporter B family protein): acts upstream of or within, IMP PMID:23967067
- abcB5 (ABC transporter B family protein): acts upstream of or within, IMP PMID:23967067
- abcC1 (ABC transporter C family protein): involved in, IEA
- abcC13 (ABC transporter C family protein): acts upstream of or within, IMP PMID:23967067 | involved in, IEA
- abcC2 (ABC transporter C family protein): acts upstream of or within, IMP PMID:23967067 | involved in, IEA
- abcC3 (ABC transporter C family protein): acts upstream of or within, IMP PMID:23967067
- abcC6 (ABC transporter C family protein): acts upstream of or within, IMP PMID:23967067 | involved in, IEA
- abcC7 (ABC transporter C family protein): involved in, IEA
- abcC8 (ABC transporter C family protein): acts upstream of or within, IMP PMID:23967067
- abcC9 (ABC transporter C family protein): involved in, IEA
- abcF1 (ABC transporter-related protein): acts upstream of or within, IMP PMID:23967067
- abcG16 (ABC transporter G family protein): acts upstream of or within, IMP PMID:23967067
- abcG24 (ABC transporter G family protein): acts upstream of or within, IMP PMID:23967067
- abcG5 (ABC transporter G family protein): acts upstream of or within, IMP PMID:23967067
- acbA (acyl-CoA binding protein): acts upstream of or within, IEP PMID:25887420
- agtA (UDP-Gal:fucoside alpha3-galactosyltransferase): acts upstream of, IMP PMID:24550398
- ahhA (alpha adducin): acts upstream of or within, IMP PMID:16741867
- amtC (ammonium transporter): acts upstream of or within, IMP PMID:16188250
- arkA (ARK family protein kinase): acts upstream of or within, IMP PMID:14597204
- bzpF (hypothetical protein): acts upstream of or within, IEP PMID:25887420
- carB (G-protein-coupled receptor): acts upstream of or within, IMP PMID:8436297
- carD (G-protein-coupled receptor): acts upstream of or within, IMP PMID:7958880
- clc (clathrin light chain): acts upstream of or within, IMP PMID:14617352
- comB (Rab GTPase domain-containing protein): acts upstream of or within, IMP PMID:12871696
- comD (drug resistance transporter, EmrB/QacA subfamily protein): acts upstream of or within, IMP PMID:12871696
- comH (GATA zinc finger domain-containing protein 2): acts upstream of or within, IMP PMID:12871696
- cpnA (copine A): acts upstream of or within, IMP PMID:17259548; IMP PMID:20525180
- csbA (contact site B protein): acts upstream of or within, IGI with csbB, csbC PMID:8626027
- csbB (contact site B protein): acts upstream of or within, IGI with csbA, csbC PMID:8626027
- csbC (contact site B protein): acts upstream of or within, IGI with csbA, csbB PMID:8626027
- cudA (hypothetical protein): acts upstream of or within, IEP PMID:25887420; IMP PMID:9226443 | involved in, IMP PMID:9226443
- DDB_G0268446 (cellobiohydrolase I): acts upstream of or within, IMP PMID:24240571
- DDB_G0271852 (hypothetical protein): acts upstream of or within, IEP PMID:25887420
- DDB_G0279945 (hypothetical protein): acts upstream of or within, HMP PMID:17659086
- DDB_G0281917 (hypothetical protein): acts upstream of or within, HMP PMID:17659086
- DDB_G0284171 (CHR group protein): acts upstream of or within, IMP PMID:24301467
- DDB_G0284177 (Ras GTPase activation domain-containing protein): acts upstream of or within, HMP PMID:17659086
- DDB_G0287769 (hypothetical protein): acts upstream of or within, IMP PMID:23536703
- dhkK (HisK family protein kinase): acts upstream of or within, IMP PMID:16473345
- dia2 (hypothetical protein): involved in, IMP PMID:17825085
- dmtA (O-methyltransferase family 2 protein): acts upstream of or within, IMP PMID:11163223
- dnmA (DNA -methyltransferase): acts upstream of or within, IMP PMID:16400165
- dstA (signal transducer and activator of transcription family protein): acts upstream of or within, IMP PMID:10393118; IMP PMID:15053873
- ecmA (extracellular matrix protein ST430): acts upstream of or within, IEP PMID:25887420
- ecmB (extracellular matrix protein ST310): acts upstream of or within, IEP PMID:25887420
- ecmF (cellulose-binding domain-containing protein): acts upstream of or within, IEP PMID:25887420
- expl7 (expansin-like protein): acts upstream of or within, IMP PMID:19207182
- fbxA (F-box-containing protein): acts upstream of or within, IMP PMID:10898960; IMP PMID:12796307
- forC (actin binding protein): acts upstream of or within, IMP PMID:12538772
- grxA (hypothetical protein): acts upstream of or within, IMP PMID:16678813
- gskA (GSK family protein kinase): involved in, IMP PMID:15342480
- gsr (glutathione reductase): acts upstream of or within, IMP PMID:16678813
- limB (LIM-type zinc finger-containing protein): acts upstream of or within, IMP PMID:10749929
- lrrA (leucine-rich repeat-containing protein): acts upstream of or within, IMP PMID:16051212
- lvsB (BEACH domain-containing protein): acts upstream of or within, HMP PMID:17659086
- mhcA (myosin II heavy chain): involved in, IMP PMID:2721503; IMP PMID:3576222
- midA (DUF185 family protein): acts upstream of or within, IMP PMID:16507593
- mybC (myb transcription factor): acts upstream of or within, IMP PMID:10331990
- mybE (myb domain-containing protein): acts upstream of or within, IEP PMID:25887420
- osbA (oxysterol binding family protein, member 1): acts upstream of or within, IMP PMID:12220630
- paxB (hypothetical protein): acts upstream of or within, IMP PMID:16155255; IMP PMID:19213599
- phyA (prolyl 4-hydroxylase): acts upstream of or within, IMP PMID:17699611
- pkaC (PKA family protein kinase): acts upstream of or within, IMP PMID:8565818 | involved in, IDA PMID:21534947
- pkaR (protein kinase A regulatory subunit): acts upstream of or within, IMP PMID:1586944
- pkbA (AKT family protein kinase): acts upstream of or within, TAS PMID:15473840
- rgaA (IQGAP-related protein): acts upstream of or within, IMP PMID:9056774
- rsc12 (hypothetical protein): acts upstream of or within, HMP PMID:17659086
- rtoA (hypothetical protein): acts upstream of or within, IMP PMID:11719559; IMP PMID:8951083
- rzpA (RING/leucine zipper protein): acts upstream of or within, IMP PMID:9102307
- secG (Arf guanyl-nucleotide exchange factor): acts upstream of or within, IMP PMID:23564751
- sigB (peptidase M8, leishmanolysin family protein): acts upstream of or within, IEP PMID:25887420
- spiA (spore coat protein): acts upstream of or within, IEP PMID:25887420
- srfA (MADS-box transcription factor): acts upstream of or within, IMP PMID:11437439; IEP PMID:25887420
- sun2 (SUN domain-containing protein 2): acts upstream of or within, IMP PMID:20887559
- tipA (protein phosphatase 2C-related protein): acts upstream of or within, IMP PMID:9169048
- tipB (hypothetical protein): acts upstream of or within, IMP PMID:10402673
- tipC (hypothetical protein): acts upstream of or within, IMP PMID:10402673
- tipD (autophagy protein 16): acts upstream of or within, IMP PMID:10402673
- triA (BTB/POZ domain-containing protein): acts upstream of or within, IMP PMID:17177856
- trrA (thioredoxin reductase): acts upstream of or within, IMP PMID:16899077
- ugpB (UDP-glucose pyrophosphorylase 2): acts upstream of or within, IMP PMID:12060658 | involved in, IEA
- uppA (UDP-glucose pyrophosphorylase): acts upstream of or within, IMP PMID:944665 | involved in, IEA
- vinA (vinculin A): involved in, IMP PMID:21393547

Further genes annotated to more specific terms (58):
acrA, aph1, atg5, atg7, atg9, canA, cdk8, ctxA, dcsA, DDB_G0267562, DDB_G0268168, DDB_G0270306, DDB_G0271806, DDB_G0271892, DDB_G0272999, DDB_G0273139, DDB_G0273611, DDB_G0274743, DDB_G0274805, DDB_G0282861, DDB_G0283983, DDB_G0287317, DDB_G0288147, DDB_G0289105, DDB_G0290959,
DDB_G0291342, DG1062, dhkA, dhkD, erkB, expl3, gnt2, gtaC, hd, helF, ncstn, padA, pip5k3, pks5, plc, pldB, psenA, psenB, rapgapB, rbrA, regA, rheb, roco11, roco4, set1,
sir2A, sir2D, spsA, stlA, stlB, tagB, tcf25, tgrC1

Identifier: GO:0031154
Synonyms: culminant development; culmination during fruiting body development
Parent terms: is a socially cooperative development; part of sorocarp development
Child terms with annotated genes: sorocarp stalk development (41); sorocarp sorus development (34)
